# histone H4K16 acetyltransferase activity

Organism: Aspergillus nidulans FGSC A4
Source: Gene Ontology annotations
Aspect: molecular function
Evidence codes: IBA biological aspect of ancestor

Catalysis of the reaction: acetyl-CoA + histone H4 L-lysine (position 16) = CoA + histone H4 N6-acetyl-L-lysine (position 16). This reaction represents the addition of an acetyl group to the lysine at position 16 of histone H4.

Genes annotated directly (1):
- ANIA_03071 (histone acetyltransferase nmy2): enables, IBA

Identifier: GO:0046972
Synonyms: histone acetylase activity (H4-K16 specific); histone acetyltransferase activity (H4-K16 specific); histone lysine acetyltransferase activity (H4-K16 specific)
Parent terms: is a histone H4 acetyltransferase activity
